# P6

Organism: Caenorhabditis elegans
Source: WormBase anatomy annotations

The sixth (count from anterior-most) of twelve postembryonic blast cells for ventral cord motorneurons, ventral hypodermis, vulva, male preanal ganglion; ventral hypodermis in L1.

Genes expressed here (36):
- flp-21 (GLGPRPLRF-amide): WBPaper00024197
- let-70 (Ubiquitin-conjugating enzyme E2 2): WBPaper00002501
- dpy-19 (C-mannosyltransferase dpy-19): WBPaper00004437
- qua-1 (Protein qua-1): WBPaper00027129
- hlh-3 (Helix-loop-helix protein 3): WBPaper00031977
- wrt-8 (Warthog protein 8 N-product): WBPaper00003717
- ceh-20 (Homeobox protein ceh-20): WBPaper00025016
- plx-1 (Sema domain-containing protein): WBPaper00005257
- daf-12 (Nuclear hormone receptor HR3;Nuclear hormone receptor family member daf-12): WBPaper00004181
- hbl-1 (C2H2-type domain-containing protein;Hunchback-like protein): WBPaper00003392; WBPaper00005909
- ets-4 (Transcription factor ets-4): WBPaper00004512
- elt-3 (Transcription factor elt-3): WBPaper00003515
- let-502 (Rho-associated protein kinase let-502): WBPaper00003517
- dpy-7 (Cuticle collagen dpy-7): WBPaper00002736
- lin-39 (Homeobox protein lin-39): WBPaper00027035; WBPaper00027690
- apr-1 (Adenomatous polyposis coli protein;Adenomatous polyposis coli protein-related protein 1): WBPaper00003991
- cye-1 (G1/S-specific cyclin-E): WBPaper00005708
- psa-3 (Transcriptional coregulator psa-3): WBPaper00027741
- unc-83 (KASH domain-containing protein;Nuclear migration protein unc-83): WBPaper00005053
- unc-40 (Netrin receptor unc-40): WBPaper00002571
- nhr-40 (Nuclear hormone receptor family member nhr-40): WBPaper00028428
- dre-1 (F-box domain-containing protein;F-box protein dre-1): WBPaper00029151
- mel-11 (cGMP-dependent protein kinase interacting domain-containing protein): WBPaper00003517
- pax-3 (Paired box protein 3 homolog): WBPaper00049356
- mab-5 (Homeobox protein mab-5): uncertain, WBPaper00001639
- ref-2 (Zinc finger transcription factor ref-2): WBPaper00005355; WBPaper00029055; WBPaper00042262 | uncertain, WBPaper00033076
- mig-15 (Serine/threonine-protein kinase mig-15): uncertain, WBPaper00032247
- nhr-25 (Nuclear hormone receptor family member nhr-25): WBPaper00004124
- daf-3 (Smad protein daf-3): WBPaper00002915
- lpr-1 (Lipocalin domain-containing protein;Lipocln_cytosolic_FA-bd_dom domain-containing protein): WBPaper00032973
- lin-14 (Protein lin-14): WBPaper00001137; WBPaper00001468
- vab-15 (Homeobox protein vab-15): WBPaper00004685
- unc-6 (Netrin unc-6): WBPaper00002378; WBPaper00036072
- egl-18 (Putative transcription factor egl-18): WBPaper00006429
- unc-73 (CRAL-TRIO domain-containing protein;DH domain-containing protein;Rho guanine nucleotide exchange factor 26;Triple functional domain protein): WBPaper00003027; WBPaper00026785
- cul-2 (Cullin-2): WBPaper00003829

Identifier: WBbt:0006775
Parent terms: is a ventral cord blast cell
